ATP7A (Homo sapiens): relations recorded in MSigDB transcription factor motif sets

ATP7A has its expression controlled by ARNT; ELK1; GABPA; GABPB2; MYC; SREBF1.